Therapeutic Target Database, successful target

Drugs by highest clinical status
Approved: Calcium carbimide (inhibitor)

Function: Catalyzes the conversion of acetaldehyde to acetyl-CoA, using NAD(+) and coenzyme A. Is the final enzyme in the meta- cleavage pathway for the degradation of 3-phenylpropanoate. Functionsas a chaperone protein for folding of MhpE.
Class: Aldehyde/oxo donor oxidoreductase
Synonyms: Aldehyde dehydrogenase; ALDH
Gene: ALDH1A1; ALDH2; ALDH1B1
Target: Acetaldehyde dehydrogenase (ALDH)
